Organism: Rattus norvegicus
Source: Rat Genome Database disease ontology annotations
Evidence codes: ISO sequence orthology

Genes annotated directly (4):
- Cyp2c79 (cytochrome P450, family 2, subfamily c, polypeptide 79): susceptibility, ISO PMID:21702053
- Cyp3a9 (cytochrome P450, family 3, subfamily a, polypeptide 9): susceptibility, ISO PMID:21702053
- Gstp1 (glutathione S-transferase pi 1): susceptibility, ISO PMID:17593093
- Gstt1 (glutathione S-transferase theta 1): severity, ISO PMID:20303013

Further genes annotated to more specific terms (22):
- Abcb1a (ATP binding cassette subfamily B member 1A)
- Abcc2 (ATP binding cassette subfamily C member 2)
- Ace (angiotensin I converting enzyme)
- Csf3 (colony stimulating factor 3)
- Dpyd (dihydropyrimidine dehydrogenase)
- Ercc1 (ERCC excision repair 1, endonuclease non-catalytic subunit)
- Ercc2 (ERCC excision repair 2, TFIIH core complex helicase subunit)
- Ercc6 (ERCC excision repair 6, chromatin remodeling factor)
- Fcgr3a (Fc gamma receptor 3A)
- Il1a (interleukin 1 alpha)
- Il1b (interleukin 1 beta)
- Il1rn (interleukin 1 receptor antagonist)
- Itpa (inosine triphosphatase)
- Mbl2 (mannose binding lectin 2)
- Mdm2 (MDM2 proto-oncogene)
- Nat2 (N-acetyltransferase 2)
- Pold1 (DNA polymerase delta 1, catalytic subunit)
- RT1-Bb (RT1 class II, locus Bb)
- Slco1b2 (solute carrier organic anion transporter family member 1B2)
- Sod2 (superoxide dismutase 2)
- Tp53 (tumor protein p53)
- Ugt1a1 (UDP glucuronosyltransferase family 1 member A1)

Disease: Drug-Induced Leukopenia
Leukopenia associated with chemotherapy or other drug treatment.
Identifier: DOID:9004289
Synonyms: chemotherapy-induced leukopenia; drug-induced leucopenia; drug-induced leukocytopenia
Parent terms: is a leukopenia
Child terms with annotated genes: Drug-Induced Agranulocytosis (26)
